protein serine kinase activity
Nakaseomyces glabratus CBS 138, Gene Ontology annotations

Catalysis of the reactions: ATP + protein serine = ADP + protein serine phosphate.

Identifier: GO:0106310
Synonyms: protein-serine kinase activity
Parent terms: is a protein kinase activity
Aspect: molecular function
Evidence codes: IEA electronic annotation

Genes annotated directly (1):
- CKA2 (casein kinase 2 catalytic subunit CKA2): enables, IEA
